preribosome, small subunit precursor
Gallus gallus, Gene Ontology annotations

A preribosomal complex consisting of 20S pre-rRNA, ribosomal proteins including late-associating small subunit proteins, and associated proteins; a precursor of the eukaryotic cytoplasmic small ribosomal subunit.

Identifier: GO:0030688
Parent terms: is a preribosome
Child terms with annotated genes: Noc4p-Nop14p complex (2)
Aspect: cellular component
Evidence codes: IBA biological aspect of ancestor; IEA electronic annotation

Genes annotated directly (9):
- BYSL (bystin like): part of, IBA
- FTSJ3 (FtsJ homolog 3): part of, IEA
- LTV1 (LTV1 ribosome biogenesis factor): part of, IBA
- NOB1 (NIN1/PSMD8 binding protein 1 homolog): part of, IBA
- RIOK1 (RIO kinase 1): part of, IBA; IEA
- RIOK2 (RIO kinase 2): part of, IBA; IEA
- RIOK3 (RIO kinase 3): part of, IBA; IEA
- RRP1B (ribosomal RNA processing 1B): part of, IEA
- SLX9 (SLX9 ribosome biogenesis factor): part of, IEA

Further genes annotated to more specific terms (2):
NOP14, NOC4L
